# developmental and epileptic encephalopathy 84

Organism: Caenorhabditis elegans
Source: Alliance of Genome Resources disease annotations
Evidence codes: IEA electronic annotation

A developmental and epileptic encephalopathy characterized by onset in the first months or years of life of refractory seizures, severely impaired global development, impaired intellectual development, absent speech, and inability to walk that has material basis in homozygous or compound heterozygous mutation in the UGDH gene on chromosome 4p14.

Associated genes (1):
- sqv-4 (UDP-glucose 6-dehydrogenase): implicated via orthology, IEA based on UGDH (Hsa)

Identifier: DOID:0112219
Synonyms: DEE84; early infantile epileptic encephalopathy 84; EIEE84; Jamuar syndrome; UGDH-RELATED CONDITION
Parent terms: is a early infantile epileptic encephalopathy; is a autosomal recessive disease; is a developmental and epileptic encephalopathy
